Organism: Caenorhabditis briggsae
Source: WormBase anatomy annotations

Genes expressed here (1):
- Cbr-catp-1 (Protein CBR-CATP-1): WBPaper00029059

Structure: P11.p
descendent cell of P11, posterior
Identifier: WBbt:0006899
Parent terms: is a post-embryonic cell
